Disease: osteogenesis imperfecta type 10
Species: Homo sapiens
Database: Rat Genome Database disease ontology annotations
Description: An osteogenesis imperfecta that has material basis in mutation in the SERPINH gene on chromosome 11q13.
Identifier: DOID:0110346
Synonyms: OI10; OI, type X; osteogenesis imperfecta type X
Parent terms: is a autosomal recessive disease; is a osteogenesis imperfecta
Evidence codes: IAGP association of genotype and phenotype; ISS sequence or structural similarity

Genes annotated directly (1):
- SERPINH1 (serpin family H member 1): IAGP from ClinVar; IAGP from ClinVar PMID:25510505; IAGP from ClinVar PMID:25741868; 2 more | susceptibility, IAGP from OMIM
